Disease: autosomal recessive nonsyndromic deafness 4
Species: Caenorhabditis elegans
Database: Alliance of Genome Resources disease annotations
Description: An autosomal recessive nonsyndromic deafness that has material basis in mutation in the SLC26A4 gene on chromosome 7q22.
Identifier: DOID:0110498
Synonyms: autosomal recessive deafness 4; AUTOSOMAL RECESSIVE NONSYNDROMIC HEARING LOSS 4; DFNB4; ENLARGED VESTIBULAR AQUEDUCT SYNDROME; FOXI1-RELATED CONDITION; neurosensory nonsyndromic recessive deafness 4
Parent terms: is a enlarged vestibular aqueduct; is a autosomal recessive nonsyndromic deafness
Evidence codes: IEA electronic annotation

Associated genes (3):
- irk-3 (IRK_C domain-containing protein;Inward rectifier potassium channel C-terminal domain-containing protein): implicated via orthology, IEA based on KCNJ10 (Hsa)
- sulp-7 (SLC26A/SulP transporter domain-containing protein;STAS domain-containing protein): implicated via orthology, IEA based on SLC26A4 (Hsa)
- sulp-8 (STAS domain-containing protein): implicated via orthology, IEA based on SLC26A4 (Hsa)
